hyperosmotic stress resistance: absent (potassium chloride)
Saccharomyces cerevisiae S288C, Saccharomyces Genome Database phenotype annotations

Parent terms: is a hyperosmotic stress resistance: absent

Genes whose perturbation gives this phenotype (1):
- HOG1 (mitogen-activated protein kinase HOG1): null, classical genetics, YPD PMID:31009461
